# Digitoxigenin

Organism: Homo sapiens
Source: DSigDB
Evidence: ChEMBL activity

Targets (1):
- NFE2L2 (NFE2 like bZIP transcription factor 2): Potency 259.3 nM
